UDP-glucose:glycoprotein glucosyltransferase activity
Dictyostelium discoideum, Gene Ontology annotations

Catalysis of the addition of UDP-glucose on to asparagine-linked (N-linked) oligosaccharides of the form Man7-9GlcNAc2 on incorrectly folded glycoproteins.

Identifier: GO:0003980
Synonyms: UGGT activity
Parent terms: is a UDP-glucosyltransferase activity
Aspect: molecular function
Evidence codes: IBA biological aspect of ancestor; IEA electronic annotation

Genes annotated directly (1):
- ggtA (UDP-glucose glycoprotein alpha-glucosyltransferase): enables, IEA; IBA
